microRNA set: regulation of oxidative phosphorylation
Species: Homo sapiens
Database: miEAA, miRPathDB GO Biological process mature

microRNAs (3):
hsa-miR-4278, hsa-miR-18a-5p, hsa-miR-92a-3p
